cell communication by electrical coupling
Homo sapiens, Gene Ontology annotations

The process that mediates signaling interactions between one cell and another cell by transfer of current between their adjacent cytoplasms via intercellular protein channels.

Identifier: GO:0010644
Parent terms: is a cell communication
Child terms with annotated genes: cell communication by electrical coupling involved in cardiac conduction (15)
Aspect: biological process
Evidence codes: IBA biological aspect of ancestor; IDA direct assay; IEA electronic annotation; IMP mutant phenotype; ISS sequence or structural similarity

Genes annotated directly (6):
- GJA1 (gap junction protein alpha 1): involved in, IDA PMID:16790700; IDA PMID:1696265; IDA PMID:23348765; IBA
- KCNA1 (potassium voltage-gated channel subfamily A member 1): involved in, ISS
- GJA5 (gap junction protein alpha 5): involved in, IEA
- GJC2 (gap junction protein gamma 2): involved in, IMP PMID:17344063
- GJB6 (gap junction protein beta 6): involved in, IEA
- GJB2 (gap junction protein beta 2): involved in, IEA

Further genes annotated to more specific terms (13):
ATP1A1, ATP1A2, ATP1A3, ATP1B1, ATP1B2, CACNA1C, GJC1, GJD3, PKP2, PRKACA, RYR2, SLC8A1, TBX5
